Transcription factor: ZNF141 (zinc finger protein 141)
Species: Homo sapiens
Database: ChEA3 tissue library, heart
Content: genes co-expressed with the factor in samples of this tissue

Co-expressed genes (300):
ZNF254, ATAD2B, ZNF595, ZNF519, ZNF708, ZNF543, ERCC6L2, ZNF483, HELB, ZNF268, FAM227A, ZNF788P, ZBTB8B, BIRC6, ZNF551, ZNF431, ZNF549, INO80D, ZNF776, GPATCH2L, MYO9A, ZNF426, FAM135A, WDFY3, PUS7L,
CDKL5, ZNF721, ZNF445, TULP4, TBC1D32, ZNF460, SLC60A2, ZNF737, ZNF714, ZNF44, CEP192, AGO3, CENPC, FANCC, BDP1, SMAD2, ZNF780A, XRCC2, ZNF43, ZNF678, ARID2, ICE2, MRPL42, ZNF793, MDM4,
ZNF91, CCDC171, EDRF1, KRABD5, DENND4C, ZNF805, ZNF26, MPHOSPH9, ZNF107, ZNF429, LIFR, ZNF451, CEP350, DMXL2, JMJD1C, DDHD1, RAPGEF6, KAT6B, EFCAB6, ZNF644, MIER3, TTC21B, PCDHA4, ANGEL2, CNKSR3,
NRIP1, ZNF562, ZNF37BP, PDS5B, ZNF546, SMG1P3, ZNF480, AL023806.1, TUT4, RLF, PTPRG, SPATA6, IYD, ANKRD36C, MCM9, ZNF493, APOL4, ZNF548, ZFP14, HNRNPA1P54, REV3L, KLRD1, ZNF850, CDKAL1, CNTLN,
ZDHHC15, EPC1, MLH3, ASXL3, ZNF28, ZNF660, ZBTB10, CCDC30, MKLN1, ZNF273, AKR1B15, ZNF430, ZNF490, ZNF333, TNRC6B, CEP152, ZNF462, ZNF552, STXBP4, SMG1P1, ZNF81, SCAF8, ZBTB25, STK3, ZSCAN12,
CCDC88A, CCNT2, ZNF606, ZNF726, ZNF587, RP11-474L11.5, SETX, MTO1, MCPH1, ACVR2A, IGFL4, ZNF250, USP6NL, ANKRD36, ZNF780B, ERVW-1, MTRFR, ARL17B, ZNF829, ASB3, RP11-9J18.1, CCDC122, GDAP2, TMEM33, EFHC1,
SHISA9, ZNF85, ZNF138, ZNF283, ZNF625, BTBD3, ARFGEF1, UBN2, ATM, BRAF, SIGLEC8, ZNF782, PFN1P2, DENND11, ZNF17, ZNF557, RP11-1023L17.1, HYCC2, AC000367.1, MORC3, KIF6, ZNF615, SETD2, N4BP2, PDE6A,
TPH2, NIPBL, SOX5, MAP3K4, CHD6, BLTP1, RANBP2, BMPR1A, DPY19L2P2, DYRK2, SPATA6L, ZNF614, ZNF790, GSTO2, ZNF527, PCDHB11, MTPAP, RTTN, SYDE2, CEP43, LRP6, CYB5R5, KIAA2012, ZNF772, RANBP17,
PIK3C3, HERC1, RAPGEF2, DDX6, CREB1, SMAD5, ZMYM4, TRPM7, DICER1, CTCFL, ADAM32, ZBTB35, NCBP3, SERPINA10, LCORL, TMEM212, KLF12, SSTR2, RP11-226E21.4, KYNU, ZFYVE16, ESCO1, RBM26, FAM13A, SENP7,
PHLPP2, HSPD1P11, ZBTB8A, TCEANC2, ZBED6, POU5F2, ZNF470, WRN, KCNB1, EFCAB13, ANKRD26, SMG1, SHPRH, MAGI3, GRK3, ZNF529, ZNF573, ZNF674, THAP9, PTBP2, ZNF124, LMBR1, RP11-536C10.3, TIAM2, SP4,
ZFX, NPAP1, ZNF33A, GPR137C, GPATCH2, NSD3, ZSCAN30, UBR5, MAP3K2, INTS2, LIN54, RALGAPA1P1, HACE1, BAZ2B, NKTR, ZNF701, ATF7IP, LRRC37A4P, USP8, CCDC144BP, ELF2, QSER1, ATF2, LATS1, TTC28,
SENP5, GUCY1A2, FAM111B, RP11-453N18.1, ZNF594, ZBTB44, SLC16A10, CSRNP3, RICTOR, ZFP82, PPP1R9A, KMT2C, RDH16, MFAP3, ZKSCAN3, ADGRL3, INTU, NUGGC, SPG11, PHC3, ZNF680, NCMAP, NOL9, MAGI2, ZDBF2
